establishment of mitotic spindle localization
Schizosaccharomyces pombe, Gene Ontology annotations

The cell cycle process in which the directed movement of the mitotic spindle to a specific location in the cell occurs.

Identifier: GO:0040001
Synonyms: establishment of mitotic spindle localisation; mitotic spindle positioning; mitotic spindle positioning or orientation; spindle positioning involved in mitotic cell cycle
Parent terms: is a establishment of spindle localization; is a microtubule cytoskeleton organization involved in mitosis
Child terms with annotated genes: establishment of mitotic spindle orientation (1)
Aspect: biological process
Evidence codes: IBA biological aspect of ancestor

Genes annotated directly (1):
- mto1 (gamma tubulin complex linker Mto1): involved in, IBA

Further genes annotated to more specific terms (1):
ubx3
